Organism: Saccharomyces cerevisiae S288C
Source: Gene Ontology annotations
Aspect: biological process
Evidence codes: IBA biological aspect of ancestor; IMP mutant phenotype

Genes annotated directly (1):
- MME1 (Mme1p): involved in, IMP PMID:25585246; IBA

GO term: magnesium ion export from mitochondrion
The directed movement of magnesium ions out of mitochondrial matrix into the cytosol by means of some agent such as a transporter or pore.
Identifier: GO:1990616
Synonyms: magnesium ion efflux from mitochondrion
Parent terms: is a mitochondrial magnesium ion transmembrane transport
